Organism: Macaca mulatta
Source: Gene Ontology annotations
Aspect: molecular function
Evidence codes: IBA biological aspect of ancestor; IEA electronic annotation

Genes annotated directly (2):
- UFSP2 (UFM1 specific peptidase 2): enables, IEA; IBA
- UFSP1 (UFM1 specific peptidase 1): enables, IEA

GO term: deUFMylase activity
A thiol-dependent isopeptidase activity that cleaves UFM1 from a target protein to which it is conjugated.
Identifier: GO:0071567
Synonyms: UFM1 hydrolase activity
Parent terms: is a cysteine-type peptidase activity; is a ubiquitin-like protein peptidase activity
